# Q9NPA5 (part 5 of 5)

Organism: Homo sapiens
Source: GTRD 20.06
Method: at least one ChIP-seq meta-cluster of the factor in the promoter, -1000 to +100 bp from the transcription start site

Bound genes, continued:
UBE2F-SCLY ROPN1L L3MBTL2 CYCS ENSG00000232518 ENSG00000254554 FBXO2 BORA TTF2 PARD3 RANBP3-DT JPX MIR5681B LINC02722 PDE2A-AS1 TRMT61B STAM ENSG00000255568 LINC01551 IGDCC3 ENSG00000261832 LHPP ZNF555 PDIA4 PXN
CDCA4 NIBAN1 MSL3 TFEB IPO5 CDK7 TOR3A CASD1 OBSCN-AS1 METRN C2orf76 TNFSF9 TMEM229A LDHD UBE2Q2 SPRY4 PPCS ITGA10 RPL5P21 RCOR3 BLOC1S5 MT-TS1 EIF4G1 SMARCD2 ZNF587
WDR55 PRNP AC084291.1 UBL5 RCOR1 RNF144B DOLPP1 KCNIP4 TMEM86A AC032019.1 RALGAPA1P1 LRRC1 SYCE3 NETO2 RALGPS1 KANK1 DCUN1D1 CCNYL1 LINC02662 POFUT4 OXR1 BCL2L2-PABPN1 RN7SKP270 CCNB1 AC244453.2
PRMT2IP TFDP2 ZNF704 LMOD1 CLEC2B UBE2W IGLV3-9 DLGAP1 PLCB1-IT1 GALNT14 LRRC23 APOO RBM24 RSRC1 KIAA1143 C12orf60 TOP6BL C1RL CBLN1 TTC39C BUD31 TPP1 CTTN FGF12 LIG3
COPS3 FBXL19-AS1 KAZALD1-DT ENSG00000236617 AC074050.3 PUDP AOPEP CYB561A3 INPPL1 SLC35E1 PLCXD1 ENSG00000279536 HNRNPA3P16 EPS15-AS1 BEGAIN ENSG00000223669 VIPR2 ENSG00000266969 PEX14 BRMS1 MPIG6B GINS3 ZC3H7A MEMO1 MRPL48
KCTD7 RAPGEFL1 S100A13 PDS5B DCAF6 METTL16 RFX1 ENSG00000261553 JPT2 VPS9D1 ENSG00000261348 CBX3P2 IGSF9B AC016586.1 CAST FTCD AC022509.4 GNPNAT1 H4C12 FNDC4 TNFRSF10B RPA1 DHX36 SIDT1 KIRREL3
OGA GMFG LOC124904613 SNAPIN AK5 ENSG00000231130 ZNF609 ARFGAP2 ENTPD6 RUFY1 C11orf98 TMA16 HIVEP2 ENSG00000256248 RPSAP62 GIPC1 GLOD4 MADD ENSG00000228737 ZNF879 RAB3IP AL138895.1 SGO1 PUM3 TUBA4A
S100A10 BHLHE40-AS1 ZHX1 DELE1 RPL35 NAGPA ZBTB47 VIRMA MDN1 SRSF4 PYGL WDR89 SKIC2 ATP2B4 CYB5A SCLY TRAV30 SEC61G C1QTNF1 ELP3 ENSG00000280132 TMEM170A KPNB1 VASN AC073869.5
H3C12 HEXA-AS1 CDK10 ZNF25-DT LGR5 Z69666.1 SCNN1B RIC1 NENF VPS13A MBTPS1 LRFN4 ZNF182 C6orf132 OS9 NUDT6 DHRS4 MAPDA RBMS3 PANX1 KNL1 GSK3B TNFRSF12A ACVR1B ATP6V1B2
CUL9 AGBL5 ENSG00000270332 PSMG4 ADGRG2 PRSS56 CZIB-DT LSR LRP2BP STX17 SNHG3 SLC30A10 SREBF2 SH3YL1 MRPL49 GPN1 TRIM56 EPB41L5 ASCC3 ABCE1 YPEL4 JUP ZNF483 SLC2A1 GKAP1
ARFIP2 SLC25A16 RHNO1 PPP3CA-DT TMEM64 NFIC SPAG1 NKD1 LAMTOR5 ENSG00000261423 COMMD9 MAPK13 SHMT1 ZSWIM6 SNORA17A ENSG00000258404 C16orf54 TMEM100 VGF NDUFB8 NEMF DTNA SLC7A8 LINC00562 AC048383.1
SLC25A13 ENSG00000228285 TBC1D10A LOC100419928 HLA-C C6orf89 NUDT3 QSER1 RNF185 FGD6 KRTAP2-4 STAMBP AC010536.2 ATP5ME PRR19 PGRMC2 DDI2 H2AZ2-DT UVRAG RPL32P27 SPTSSA IFT88 ORAI1 GPRIN3 ENSG00000230310
SCAP SRM TPRA1 ENSG00000233203 SMPD4BP OXCT1 RNU1-7P HUS1 PHKA2 DHX16 GREB1L-DT NADSYN1 CTSC NEK10 LRP3 OTOP2 TLE3 ZNF688 AC010605.1 NGLY1 STAT6 INO80C ENSG00000279407 EIF4ENIF1 ENSG00000251591
ENSG00000277119 CHCHD10 MATN1 CTDP1-DT ENSG00000265883 PEX11G LCOR GNG12 LGALS8-AS1 AC025280.1 FARS2 LAMP2 HMGCL ENSG00000258741 TRMO ANKRD29 ZNF511-PRAP1 STEAP1 MAHAC AL353771.1 IRAK4 AP001267.1 USP42 SNAP91 GRIN3A
LINC03133 MC1R AC020659.2 FKBP14 AC008060.2 TRIM38 RANGRF LOC730098 ZFP62 AC005786.2 RPS27A RBM38 PACSIN2 AC243773.2 SLC7A5 EIF4E3 RNF34 TP53RK TMUB1 NCOA5 ZNHIT6 HHAT ZNF24 LONRF3 PITX2
BCAN-AS2 TESK1 PLCXD2 ENSG00000230337 RPL8P5 NTNG1 Z98752.4 LOC100507336 BAALC B4GALT2 C1orf56 MTERF2 AP000769.2 ENSG00000258881 PSMB1 MYOM1 MT-ATP8 IER2 MIR4512 THOC5 WIPF1 C19orf47 MFAP1 FBF1 FAM161B
SH2D6 ENSG00000279673 AASDHPPT ABCG4 OLR1 OAS3 FBXL13 KIAA1191 AC007375.3 AC025442.1 IFI16 NTRK3 METTL6 SCOC EEF1A1P3 TNFSF13 AL161668.1 PLEKHH3 ENSG00000278041 PBX1-AS1 IGFLR1 AP001453.1 CENPS-CORT BACE2 VIPAS39
EPPK1 RBM15B ENSG00000263963 MLST8 LAMTOR5-AS1 CELF2 ENSG00000224680 MAPKAP1 H2AC21 TRNAU1AP WDR19 C11orf24 ARL11 PPP1R35-AS1 ARMC2 RNU6-1209P TRIM29 AC005479.2 AC244035.2 ENSG00000145979 ZNF112 AC092068.1 ZFP3-DT PAM NQO2-AS1
NTHL1 EHHADH AC133550.3 DYNC2LI1 MAPK8IP3 ATP8B3 GPR153 TMEM128 EDF1 MFSD6 NUP160 SFI1 ZC3H18 GGA1 ENSG00000243479 ICAM1 COL5A1 ZKSCAN1 HCG20 WNT10A IMP4 AKAP8 SPHK1 E2F5 PIWIL2
EIF4E2 VPS45 ATP2B1-AS1 ITGA5 ZNF185 CYB561D1 RASAL1 CEP57 DPY19L2P3 B9D1 TRMT2A PNRC1 RRAS2 ZC2HC1A RGL2 ENSG00000264834 MTHFD1L NARS1 PPM1K AC110285.5 FBXO44 NEK7 PDE7A NME1-NME2 ATOSA
STC2 Z97652.1 AC008750.5 COX7A2 ZNF292 SLC25A10 LOC101927822 ENSG00000168852 ENSG00000264668 IFT172 OPLAH ZNF76 NBPF1 DIO2 SNX16 CCNE2 UNC13A EIF3L ENSG00000233712 PIP4K2B PRKY ENSG00000233975 NRBP1 ENSG00000237873 AL392172.1
POLR2G ZCCHC8 SSC4D TMEM205 CYTH2 ALKBH6 LARP4B-DT ENSG00000228438 MSH5 PRDM15 MALT1 UBXN7 PDPR POMT2 PITPNM1 EIF4G3 POLR3G EXTL3-AS1 PNKD VRK3 LSM7 ENSG00000261304 ENSG00000232230 BATF ENSG00000244300
RAD51-AS1 MINDY3 TET2 UFSP1 SLC25A33 HIRA MAN2C1 MIR3178 ECH1 YKT6 TIGD4 AC139149.1 CDIPT MIR5087 ENSG00000278144 ABCC4 KIF3B TMEM243 RRAGB DMGDH RFXANK TMEM42 KCP FGF18 DIRC3
MIR1302-3 ABCC1 BBS4 C4orf46 ENSG00000235237 ELOVL3 PTPRN MIR6892 INPP1 CDK2 MAPK12 AFG2A ENSG00000272822 TGM2 SNORD43 NDUFS2 PMS2CL PPP1R37 RASGRP1 ENSG00000259609 LINC02352 VSX1 BRK1 TGFBRAP1 FHL1
DENND6B PPIAP46 CSRP1 AL121672.1 PROSER1 ZFC3H1 SPEG IRX5 DBR1 PLS3 TUSC1 SETD3 ENSG00000271086 HNRNPA0 IFT70A LDAH GPR161 EXOC3L4 ENSG00000277583 ZNF516-AS1 METTL8 RPL37A-DT SZRD1 NOSIP NIPAL1
APOBEC3D SH2D4A ZCCHC7 CDKL2 LOC100129434 TAX1BP1 IGLVV-66 TMC8 SNU13 AC007250.1 RPL19 CCZ1B CTPS1 ITGB5 PPP1R9A AC008543.5 MIR6508 TERF1 ACTR3C SCIMP OAT ASGR1 STAG3L3 RBL2 TWF2
HK1 PLEKHB2 SYS1-DBNDD2 PLCG1-AS1 ENSG00000145391 SH3BGRL3 LRP1B WDR46 TK1 AC142472.1 B3GALNT2 BICD2 SNX22 SLC1A2 RNF213 ENSG00000276538 LTB4R2 KARS1 FAU PIP4K2A TLCD2 NFIB MCM4 FIBP NUDC
COMMD5 AC112220.2 LOC101929408 KIF20B SENP8 UCK1 CYB5R5 ENSG00000116957 ENSG00000279423 MIR4289 FANCD2 AC111170.1 ENSG00000279576 HSPA1A RAI14 CDK8 AP000936.1 TRIM52 ENSG00000235010 RNPEP AL807752.3 AC243585.2 AL731577.2 NAGK BCAR4
PSPH CIAO1 MIR301B AC006148.1 ARFIP1 NKG7 TMTC3 WWC2 LAMTOR4 DNAH5-AS1 AL353708.3 AP001547.1 GPC2 RAB30 DCTN3 EPRS1 PCOLCE-AS1 ANKRD13B OTUD1 RPP38 SCYL3 ENSG00000259316 ENSG00000229468 DNM1 PADI2
IQANK1 NAGPA-AS1 MARVELD3 ELANE MT-TS2 AGPAT3 ANKRD37 TBC1D22A ENSG00000267618 ZNF664 JMJD1C PPP3CC GDAP1 ZNF772 ABCA7 CDX2 TXNL4A PTGFR ENSG00000227036 FOXF2 TMEM121 SEMA3F-AS1 SCAF8 GCNT2 LOC124904965
JAZF1 IRF7 STOML1 KCNJ4 FAM110A DAW1 ENSG00000124593 AC106028.4 PPP1R1C ENSG00000263934 M1AP SNORD13 MND1 KDELR1 NSD2 EXOSC3 RN7SKP7 NRCAM MIR4421 ARF3 PBXIP1 ENSG00000112541 LTBP1 FAM3C OAF
RPH3AL-AS1 RACK1 MDH1 TMEM43 ENSG00000232135 SPATA13 P2RX4 PSMD13 ENSG00000239944 MIR3124 CCDC22 ENSG00000269181 GNAQ AP2M1 CCDC3 RAB5IF ENSG00000176882 EML1 ENSG00000282827 WDR1 PAQR5-DT SMIM10L2A ZMAT5 GEMIN2 AARS2
PAK2 DGAT1 CUL2 RBM17 PGGT1B STXBP3 GATAD1 SPRED1 MAP7 CCDC163 TLR5 SMYD5 ENSG00000277108 DCLRE1B REV1 FOXRED1 SLC36A1 ODAD4 PPP1R13L ITGB2 TMEM200C AC012313.9 ENSG00000227097 ENSG00000257221 STARD4
ANKRD31 MIR3659HG UBN1 HIGD2B BUB1B ALDOA CCNK CRYZ SLC41A2 APMAP TDP1 BZW2 AC114488.3 MAP2K1 ZNF530 TLE2 SCARA3 F3 SCO2 MRPS14 ENSG00000279827 Y_RNA MED15 NELFE PTPN21
LUCAT1 CNPY2 ASXL1 PDK2 NSRP1 ZNF7 MIR4435-2HG LOC101929021 AIG1 ENSG00000279093 REPIN1 BTF3 RPL9P14 PPP1R14B AC104564.3 NUP93-DT UBALD1 ENSG00000270673 NSD3 VAPA B4GALNT1 FOXJ2 DOK1 HDIP1 AL049840.5
C2orf72 HDGFL3 NLN ATG7 SRPX2 RAB31 ENSG00000271380 GNL1 BAZ2B KRTCAP2 ALOX12B ENSG00000268750 PSME1 UBE3B PSMB7 TTC14-DT SEC61A2 ENSG00000260608 TF LINC02955 PRMT2 PECAM1 TLE1-DT PACC1 EGFL7
GSE1 HSF2BP PRPF6 LINC01117 GLA SLC25A30 WHAMM CHRM5 RAB5A METTL22 AC022001.2 IMPDH2 MISO1 ZKSCAN2 MIR145 DUT-AS1 IVNS1ABP ENSG00000254732 BIRC6 GIT1 NXN RYR3 GIN1 TRIM16L ENSG00000204685
ENSG00000253917 CD48 THOC7 ZFYVE26 ZNF426-DT ENKUR RASAL2-AS1 UTP25 TICAM2 NMRK1 DCAF4 CEBPB POLR2I PTRH2 CCNA2 PPP1R2 SLC68A1 ABHD17B GLYCTK USP4 PDE4D TTC1 PTP4A2 PDE1B RBM27
AC010980.1 ENSG00000224167 ENSG00000228620 ARHGAP40 NEIL1 CHRAC1 SELENOS PTPRJ HUNK RNU6-530P H2AC15 RRM2B UVSSA RHOXF1-AS1 HHIP THOC1 GOLGA7B PRKAA2 VPS4B LYRM7 ADGRE3 SETD2 XRRA1 ENSG00000252850 LINC00528
MYL6B-AS1 ENSG00000223653 MIR6076 HERC3 CASP2 ARHGEF26 OSBPL3 HMGB3P29 NME2 DENR ENSG00000275131 ENSG00000225779 EGR3 SIVA1 ZNF84 SNX1 ACACB TRAV8-4 PPP1CC PRR14 KIF11 PIGK AC092295.1 TLN1 CYP11A1
TTC21A VTI1B STOX1 SERF2 CACNB1 GOLGA3 XRCC3 ENSG00000258653 AC023790.2 NRBP2 Z93930.3 LINC01348 PPP1R15B FIRRE TOMM40 LOC124904411 HDAC2 ENSG00000249679 SUPT3H UHRF1 AP003068.3 NME3 KDM4B POGLUT1 ATG4B
TMEM266 ILDR2 ENSG00000256825 AC010913.1 SACK1F ENSG00000262583 MAP3K13 COPZ1 ENSG00000251450 FIRRM ATXN7L2 ENSG00000273596 PPTC7 MCTS1 KLHL6 CASP6 ENSG00000225675 DPH6 PPCDC STYX AL158832.1 AC018861.2 POLG-DT NDUFA8 MGAT5
ZFP69B USP28 ZMYM6 AC009396.1 ENSG00000205794 HMGB1 ZNF443 WFS1 ENSG00000227803 KCNJ3 IFI27L1 KLHL35 MKRN2 ENSG00000278991 CLCN3 LAMB1 ENSG00000267360 LSM1 CHGB ENSG00000276087 CD63 FBXO10 DDHD1 ENSG00000259753 PPHLN1
GTF2H2C LOC105370024 TMTC1 ENSG00000215838 SFXN5 BHLHA15 F8 ENSG00000239969 SLC39A14 PRAG1 IFT70B NSMCE1-DT AC091564.6 ENSG00000280453 RB1 LGI1 AL449266.1 EEF1G SIN3A JMJD4 TMED7-TICAM2 PGPEP1 SEC63 LINC01664 LINC01502
LRATD1 ESYT2 IRS2 CYP27C1 KMO IRAK1BP1 CDCA8 PELP1 SOCS4 IGLC5 MSMP ANXA11 RECQL PTPN2 RNVU1-31 GATA3 LINC01558 SEC24B BOP1 ZNF696 ENSG00000238290 DNA2 HTR1A EXOC4 AC005520.5
MIR193BHG SLC2A4 KIF4A SLC9A6 EPM2A RNU4-43P SCAND1 FNDC8 AC132216.1 RGS17 TPH2 TVP23C-CDRT4 VPS13B SPATS1 KDM5A RNPS1 RN7SKP172 AL359878.1 SEMA6C SLC46A3 RN7SKP57 CHMP7 AGBL5-AS1 ENSG00000233396 DDX51
FAM171B USP46-DT SLC75A1 MED12 USP6NL DDX46 RWDD3 ENSG00000216775 SNAP47 PARN GTF2E1 NDUFAF3 HEY2 SEPTIN9 CTC1 ENSG00000279879 SRPK2 TSHZ3 TRIM16 ATP11C GHET1 SNORA17B CHMP2A FLT1 PTPN6
AL355922.4 OGFR-AS1 TPD52L2 RABGGTB DAXX AC068675.1 HERC1 ENSG00000272772 KANSL1-AS1 RF02164 RNF139-DT ATP5F1A SYS1 DNAAF5 GOLGA1 KIF7 PTGER4 ENSG00000216378 LINC02323 COXFA4 ENSG00000247199 ENSG00000234614 RIC3-DT ZNF143-AS1 COL9A3
ENSG00000261045 SLCO4A1 POLR3F IFI35 IER3 CTNNA2 SLC25A42 SYTL1 AC009065.7 ENSG00000257512 ALDH1L1-AS2 ENSG00000227790 TAF4 ENSG00000272853 SH3GL1 FBXO22 XYLT2 MATCAP2 ENSG00000224086 ALDH4A1 ENSG00000124224 HGS ZNF133 KIFC3 AC027449.1
EVPL GPR176-DT F2R ENSG00000279075 AMPD2 ZNF726 KIF13B TADA1 IFI6 CPEB2 LRIG2 NRGN CNOT12 PEX16 STIL CIB2 NKIRAS2 DPYSL2 MYO1C AHI1 DHCR7 AVEN DOT1L AGXT IPO7
LUC7L2 ENSG00000225370 DLG4 SEC11C NFATC4 NLRP14 MYRIP ZNF821 PPIB DOK4 DROSHA YAP1 CMTM6 LDLR TSPAN4 EXOSC8 LIPH P3H2 INPP5B KAZALD1 SLC27A5 ZNF566 ZSCAN5A-AS1 AL354674.1 NDUFAB1
CORO1B BBOF1 FICD CHID1 PNCK ZBTB11 ETFDH ENSG00000235790 BACC1 KRTDAP TMEM60 DHX40 NT5M STARD13 NUP93 SNHG7 IFRD1 AC009403.2 TCP1 ATP5IF1 FLOT1 PGAP2 PALLD DNTTIP2 ENSG00000268266
SMG5 OMA1 ID2 ARPC5 KDM2B TIPARP FERMT3 SLC4A3 LINC01609 LIMS1 ZBED5 LGSN MIGA1 CMPK2 SNAPC4 ZNF497 TUBB2B EAPP MTHFD2P7 ALDH16A1 RAB11B SMAD5 UROS ARL1 YWHAZ
PPIA COLCA1 ENSG00000166848 RPE ENSG00000225105 ENSG00000224311 NPY2R ILDR1 RASGRF2 GPHN ZNF321P LOC105371240 PUS1 LYRM9 ENSG00000273270 ENSG00000278922 NEK3 RHEBL1 LRP4 DIPK1A SLC35F6 SYNE1 PRSS1 CDC20 OTUD7A
GET4 SDC3 DFFB JAGN1 CCT4 SP110 SPRING1 SCG5-AS1 AL160411.1 PDZD11 AC018653.3 CREM DYSF PARG PIP4K2C TRAPPC10 SLC9D1 MROH6 OGFRL1 SREBF1 MTHFD1 THEMIS2 CNBP SLC35B2 GABPA
NUP85 HLA-DQA1 RNF123 SHC2 ENSG00000279602 SPSB3 AC068418.1 HSD52 CASP7 AL049840.3 TONSL DBNL DPY19L3 ANKRD10 EPHB3 PURG ELP6 SMIM29 SLC9A3-OT1 TUT7 ADIPOR1 DCAF16 AL355297.2 CYP2R1 TNRC6C
DESI2 GATB AVPR1B-DT BRICD5 GORAB AC108868.2 HBP1 ENSG00000248682 CLPSL2 SUCLG1 TIMM9 AP002433.1 PTPRM ARL6IP1 P2RY2 GALNTL5 FLNC-AS1 LRRC27 WWC2-AS2 ENSG00000230555 ENSG00000258017 MAP2 MCM8 ENSG00000279635 ALKBH8
BID ENSG00000144785 FAHD2A CASP8 SLC2A9 PTMA IDH1-AS1 PIP5KL1 AC017104.3 ENSG00000281769 HOXB6 NMNAT1 TTC7B-AS2 STOML2 ARHGAP44 GTF3C4 TAPBP BICDL1 LERFS GABPB1 ENSG00000119812 EAF1 SLC25A12 CDK6-AS1 SHROOM3
ENSG00000278952 CNIH2 HADHB ENSG00000260281 RNF182 ENSG00000271100 VPS36 BORCS8 BSN TMEM250 RNF146 ANKRD20A3P STK25 CREB3L4 ENSG00000130703 LAMC1 MAMLD1 ENSG00000234775 AC027031.2 AC000035.1 MRPL16 DENND1A PRKCZ-DT ARL15 ZFP14
LY6K TRMT9B H2BC21 LRP6 MIR505 AL050338.1 URI1 LGR4-AS1 GALNT6 KRABD2 DCLK2 DHPS MYPOP NLRC4 GCC2-AS1 GIT2 HMGN1P15 ZC3H6 RCL1 RCC2 UBE2Q2P6 CAB39 ELMOD3 RPL23A BCL2L1
ENHO PSMB8-AS1 COASY TMPPE TLE5 ENSG00000226944 CDC42BPB HBEGF ADGRE5 CRACD SCGN DEPDC5 SFMBT2 C1orf35 ENSG00000259171 FLT3LG ATP6V0E2-AS1 ASAH2B NUF2 ENSG00000120709 SRD5A3 AC099343.2 BAIAP2-DT EOLA2-DT STK32B
AC005920.3 USF3 AC005523.1 ENSG00000232912 FBXO33 EMC9 RACGAP1 ZNF622 FGF11 NPPB POLG2 ENSG00000255364 COPS4 ADGRL3 UBE4A RPS28 RASSF1-AS1 PARP10 ABCB11 RHBG ACP2 STK24 WDFY3-AS2 SSTR5 LGR6
AC073957.1 DMAC2L LINC01227 APEX1 PRKCD DPM2 EOGT ZFAND6 PCIF1 DIAPH3 ROBO2 PRMT9 BRPF1 GRAMD1A ENSG00000250385 MPZL2 AC009093.2 OR7E14P TSKU ENSG00000255236 STIMATE-MUSTN1 ZBTB37 ZNF621 TRIM32 CCDC88C
MAPK8IP2 ANKMY2 AC013726.1 ZCCHC4 GNL2 BRD3OS AC007785.1 TMEM231 ARPC5L DHCR24 NBAS PLAG1 ENSG00000279369 LINC01012 AC012676.3 PDCD6IP-DT WEE2-AS1 ASPSCR1 RPP30 RNA5SP155 ENSG00000255292 DENND2D SNORD32A KCNS3 ENSG00000272662
PHACTR3 ORC4 SLC26A1 MCOLN2 IL23A NPHP1 SELENOW CTH UBE2K UGP2 ARHGAP31-AS1 CUTC ADH5 CLPTM1 XTBD1 PELI1 CSNK1G1 FRMPD4 NCBP2AS2 FBXL6 RMDN3 RFPL2 CLDND2 ENSG00000261332 PAK1IP1
IL12A PPARGC1A ENSG00000272969 EGLN3 ERGIC1 PGLS POLR3GL DDX54 DDIAS LOC124903852 MAPK7 CAPS2 ENSG00000233639 FRY SLC30A3 ENSG00000251079 DRC8 TTC7A ZNF195 C12orf43 PTGES AC092944.1 TBC1D15 KDM7A-DT CYB5D2
APBB2 HMGB4 GRN ADAR ENSG00000276805 CRTC3 HLA-DMA MIR4492 CBR4 GTF2A1-AS1 LEKR1 CDC50A LINC02471 TOM1L1 LSM11 TIMM17B PITPNM2 RASAL3 NCR3LG1 MYBL2 CA12 IL17RB ARHGEF37 PATZ1 MALAT1
ITIH2 MIR5695 TMPO RGMB HCG18 TCTA ZNF225 LOC105370777 ZNF281 ENSG00000278879 POLR3A FXR1 FGF21 RNU6-1340P ENSG00000215221 MON1A ENSG00000270024 MRPL57 SLC38A1 BRI3 APBA1 PLAU FAM199X CNN3 ATP5F1C
RINL MTA1 ENSG00000273066 RALA PKD1 ENSG00000273537 ENSG00000234336 SNORD42B XPO5 AC017100.1 AC013394.1 ESYT1 RFX3 ATP7B STEEP1 AP001363.2 ENSG00000164053 ZNF561 PKN3 CLK1 ENSG00000249149 RPSAP31 ANKRD13A KEAP1 SATB2-AS1
HOXA4 MTF1 ENSG00000273154 COQ8A KATNAL1 EFCAB8 TMEM129 PIP5K1B ISOC2 ENSG00000279753 MMP15 NKX2-8 MEX3B TFEC ENSG00000279713 TRAK1 AC079414.3 AGPAT1 TOB2 CACUL1 ANKEF1 ENKD1 H4C3 IGSF3 MSANTD3
LGALSL PRRG4 B3GAT3 NAALAD2 CBFB SLC28A2-AS1 AC108134.2 WEE1 PTGFRN ENSG00000250166 CPE ENO1 ZNHIT2 CEMIP MOSPD1 CBX8 RAPH1 TSPAN12 TAF6 LINC02723 ENSG00000274915 USP25 LINC01843 MAP7-AS1 TMEM200B
SLC30A5 MYH11 SSBP3 MIR7-3HG ENSG00000180071 OSBPL1A SLC25A51 PRDM6 ENSG00000259774 AC008572.1 PLOD2 RBM19 MCTS2 ITGA8 NAA50 THTPA MARCHF4 SNHG5 ENSG00000186448 ZFX-AS1 KMT2A ANAPC5 ENSG00000228801 FZR1 RNU6-1105P
LRATD2 ARHGAP27P1-BPTFP1-KPNA2P3 STPG1 PPP1R27 LINC00237 ENSG00000258457 SLC10A3 AC087863.2 SPRED3 ZFPL1 ADAMTS16-DT NFAT5 ONECUT3 UCHL5 KCNK10 CKS2 AC034102.6 SLC26A2 CELSR3 FAR2 H1-2 PTPN9 LIMA1 HECW2 CNOT11
BTBD7 PDXDC2P-NPIPB14P NCOA3 GGCT MRPS21 GNB1 TAB3 ENSG00000228175 ZNF319 ENSG00000251015 ANKRD63 WASHC2C PHACTR1 PIGT NDRG2 H2AC10P FKTN-AS1 RNVU1-21 OLFM2 LOC105372430 AC068790.6 GLE1 WDR77 MSI2 AC083862.2
ACO1 ZNF587B AC084018.1 CCDC106 PGAP6 GCAT MAP2K5-DT PPM1H ENSG00000231920 NALF2 TIGD3 SLC1A1 SKAP2 TPRKB RNVU1-6 PYURF CAV1 CDCA3 MTCO3P47 MAP7D1 AC108488.1 RHBDD2 ENSG00000258677 TRAF1 SH2D5
RPL18 ZNF286B ZNF384 TGFBI SELENON ZNF768 MRPL42 SRGAP3 ENSG00000225398 SYNJ1 PYGM SLC39A7 ENSG00000245526 BABAM2 MEF2C-AS2 GTF3C2-AS2 ARHGAP35 CTNS CDC16 NUCB2 LIMD2 RUBCN ALKBH7 LYSMD3 CASTOR1
SMARCA5 EIF6 CCDC92 PRDX1 AP1G2 FAHD2B ZNF426 RN7SL346P AP003501.1 TRABD2B FBXO5 RBM15 MORC4 PSMA6 TLCD3A ATG5 SMTNL2 FAAP20 ATF6-DT AL161729.2 ENSG00000260213 RAP1GDS1 RMP24 ACCS DLGAP4
ZNF490 PNP ENSG00000254791 SNORD34 FOXL1 RALY LOC124900521 ENSG00000246877 GJA1 WASF1 GPR12 BRD9 STAT5B GNL3L QKI ENSG00000281348 ZNF860 LINC03143 AL590609.3 ENSG00000262681 FCRLB RNU5E-1 UBL3 MT1E LOC101928107
DDX60 HASPIN DAAM1 ENSG00000259700 SMOC1 UBE2G2 CCDC167 HYI SLC38A2-AS1 FDX2 ENSG00000268163 AL512604.3 HVCN1 AC100803.3 PIPOX CCND1 AK7 VAMP8 DDR2 PHPT1 ANG TNPO1 NOS3 MTR TMEM179B
LOC105371279 AAR2 ADGRL2 KIF9 IQCN KBTBD2 ENSG00000280046 C12orf57 ENSG00000254483 YPEL3-DT PEBP4 TPRXL ABHD12 PDCD4 ENSG00000260874 TNRC6B FBLN1 TMEM167B SFMBT1 PCED1A PLEKHG1 LOC101927993 MYADM RPS6KA1 GOLM1
PARVB AC019131.1 PCF11 WNK2 SLC30A7 GTF3C2 BAK1 OSBPL10-AS1 FBXO27 CFAP52 DUSP10 NMNAT3 ADAMTS9 LMO1 PLAA CBR3-AS1 RAPGEF4-AS1 TBL3 CNPY1 SLC7A2 RMND1 FAM91A1 RAB26 ZNF35 MEF2D
AIMP1 NUDT1 AC008759.3 DNAJC27 NXPE3 PSMG2 GMCL1 ATP11A DCPH1 PPM1B PLEKHM2 VASH2 EPHA2 MAP4K4 ICE2 DUS2 EIF3J ANXA2R-AS1 LOC317727 SPACA6 C11orf68 USP34 ZDHHC6 LSAMP TIMM22
ENSG00000144455 MEN1 GGACT TMT1B IPPK MAPK6 TSSK3 SETD9 ENSG00000249141 NRAV IL15RA ENSG00000253390 HM13-IT1 AC026316.2 CDK14 AMMECR1L SIRT6 ZNF740 TSC1 JMJD7 BTN3A3 KLRG1 MIA2 STXBP4 PURA
SLC27A6 ARL4C ENSG00000248222 AC005785.1 SEPTIN7 ATP5PD SHISAL2B DCAKD IQCE ZNF703 HJURP NOL10 ENSG00000280177 SHF HIVEP3 COQ7-DT TFAP2D CXorf58 ANKRD28 RALGAPB IBA57-DT VBP1 POLR2H ESAM-AS1 RAE1
ENSG00000206828 CAMK2G MYO15A AZU1 CCSAP AC092675.1 BCL9L SWT1 PHF8 NHEJ1 SACK1C MARCHF9 RTN2 ENSG00000256925 MINAR1 ENSG00000227492 NUP42 GPR6 PADI1 SINHCAF NR2E3 GLRA1 ITGB1 LOC124902923 SLC2A1-DT
ANKRD55 API5 TEAD2 TESC ENSG00000273340 LEPR ENTREP3 APTR C18orf54 MRPS6 ENSG00000279095 ENSG00000254854 IFFO1 ENSG00000251445 EMC8 PBLD ZNF518A RNU1-1 FAM117A AC012564.1 SRD5A1 TRIM45 PPP2R2A ZC3H10 AC011815.1
PHLPP2 RPL26 SULT1A1 MARCHF7 DPP8 AC009097.2 ZNF605 ROR2 LPIN2 KIAA0319L SNORD1C ZBTB14 TGFB1 ENSG00000225513 SNED1 MRGBP ELL GUSBP5 NAALADL2 MIR4466 MPZ CCDC28B RGMB-AS1 SNRNP35 DNAI4
ENSG00000257921 AC018730.1 PORCN AL390066.1 AL021878.2 LINC01641 PML PPP4R4 CEBPA-DT NUDCD3 AC104794.2 GFRA1 NME9 GAS1 PLD5 ARF6 KLHL42 XBP1 RNF41 AKAP5 ENSG00000249786 LIN9 HAPLN1 C6orf52 PRH1-PRR4
CMTM3 CCNG2 RBM33 PCNX2 TMEM126B FBXO31 AL592071.1 DOCK4 PAWRP1 LOX TTI1 TWSG1-DT ENSG00000237854 GOLIM4 AC011243.1 UEVLD APLF MRPL19 NTN3 NTAQ1 DDHD1-DT MTMR2 UPP2 LIG4 STARD6
INTS4P1 ANXA2R ARFGEF2 SLC7A1 MED17 SPOCD1 SCAMP3 PSME4 RNU5A-1 ZFP37 FSD2 CLN8 ENSG00000235214 NAMPT TEX22 UTRN NPL SPRED2 VMAC CFL1 SMU1 IL1R1 BMPR1B ENSG00000259699 ABRAXAS1
LOC102723324 ASS1P5 PSMA3 ENSG00000272894 ENSG00000265794 JAK1 ENSG00000274154 MKS1 SNX21 SHLD3 HTD2 AL137003.2 IBA57 PIBF1 ADORA2A ZNF671 SMARCAL1 YJU2B ALDH1B1 AC091133.3 ENSG00000279539 TXLNGY HOXA13 LRRC25 HDAC9
RBM5 NUDT19 ANXA5 MIR99AHG ENSG00000279859 ZNF333 HLA-DOA HSF1 GPR108 DUSP18 ENSG00000267740 IQSEC2 MIR1224 LOC646012 DHX35 SPAG7 PURPL VWA8-AS1 PRR5L CEP85L TOLLIP LRRC49 LARGE1 FGD1 ENSG00000272921
PHF1 PLOD1 TMEM203 ENSG00000272692 VPS33B-DT RAP1B TMEM80 ENSG00000267001 GNA13 NDFIP2 ENSG00000271192 AC103925.1 NICOL1 SNIP1 AC104123.1 FAM174C RPL6 AC022201.2 CHFR ENSG00000273961 LRRC47 ATG14 CEPT1 COL21A1 ENSG00000270344
VAMP5 LOC124907725 INCA1 GLIS2 NUP43 DAP-DT RPL5P24 ENSG00000264860 AC025437.3 COL4A3 KIF21A CFAP206 SNUPN AC110058.1 STAG1 CEMP1 WDR3 SNX10-AS1 INPP5F ENSG00000231711 SAT1-DT HYI-AS1 BSG AC020558.1 TTC39C-AS1
ZNF823 TPD52 IDO1 PKP3 NXT2 RBPMS-AS1 MTO1 PDIA6 HECTD3 LINC02730 ENSG00000246889 CREB1 DEPDC7 DAZAP2 ENSG00000167807 TRIM5 RBMS1 RPA3 FOXJ1 BTAF1 C11orf58 SRC ARHGAP26 NIPBL AC068025.1
UBE2V2 COL26A1 TXNDC11 LAX1 SBDSP1 AL353708.1 ZNF350 SEC14L1 CIRSR ESF1 EME1 ENSG00000249776 LINC02356 GLIS3 ENSG00000179038 DCP2 DHX32 SNRPE SLC35D2 ENSG00000279660 CCNI LMTK2 CDC27 BORCS7 BBS10
DAB2 ZNF597 CFAP184 TUBA1A LOC124902769 LIAS ENSG00000251161 ZFPM1 RNF39 SPG11 SLC12A9 HOXC6 FAIM GALNT18 ENSG00000280734 RTRAF RAB32 FAN1 ENSG00000279609 EGLN2 ADAM17 MRPL21 RPS15P1 ZNF629 PRR7
CYC1 SEC22B ELFN1-AS1 ILF3-DT SLC37A4 HLA-F CLP1 AURKAIP1 PGP DIP2B SLC17A9 UBE2T OAZ3 A4GALT ENSG00000228956 TADA2A DLC1 KLHL27 TMEM11-DT AL162231.2 TSTD2 CDADC1 SRA1 ZNF445 AC080188.1
DOK3 MIR4727 SSR4 ZC3H11A CNRIP1 C1QL3 MIR3162 LINC01336 ENSG00000253181 ZNF786 DRC2 SOCS2 ANKRD11-DT ARHGAP29-AS1 CCDC71L ZNF160 RAPGEF3 KCNK9 AL033528.2 EFCAB13 SF3B6 MARCHF2 NUDT15 PDLIM1 ITFG2-AS1
SRP19 CNDP2 ENSG00000281501 ASH2L TLE1 AP001107.3 PTHLH H2BC4 SYNGAP1 ENSG00000260249 ENSG00000244301 ERICH5 CLCF1 CSKMT CCDC122 PROKR1 ENSG00000215096 GNB1L MIR150 PIGV GLB1L ADPGK-AS1 RNU4ATAC ENSG00000259984 CDK5RAP1
DPYSL5 CAPRIN1 CRTC1 AC007950.2 CACFD1 AURKB ENSG00000250519 CPTP ENSG00000217372 INTS15 TCEAL3 SUPV3L1 C2CD4C SETD4 PRPF40A MAP3K7CL ZNF579 RBM41 PTGR2 ENSG00000272980 IST1 ENSG00000279578 FAM110B RPL9 ALG5
CFAP97 MRPS17 PPP3R1 LINC01411 TTLL6 CDH24 MFF-DT AC010997.5 ZNF514 LINC01844 CNOT10 ENSG00000215515 DNAI7 ZKSCAN4 SIPA1L3 SELENOM H2AC17 HCP5 SOX6 POLR1A TNIP2 RFK ZNF138 ENSG00000245156 FTSJ1
FEZF2 MSL2 PRCP LINC01431 HLCS-AS1 HIPK3 RNU6-8 LY75 GANC IWS1 RNF216-IT1 ENSG00000272657 DPH5-DT PPP2R5E TMEM209 RUSC1 HES7 SAMD13 ENSG00000283189 MAF1 DPM1 SOX13 SMIM14-DT TKFC MMACHC
ERCC6L2 ENSG00000273571 CAP2 HIKESHI PARK7 ANKFY1 RNVU1-4 MFN2 TOMM34 TMSB10 AL158055.1 ENSG00000260774 KLHL15 ALDOC PARPBP MIR6813 KCNAB2 PVR C1orf216 ZDHHC3 ZNF791 SYNCRIP HECTD1 DRAP1 USP46
UQCC3 SLC39A9 ENSG00000227175 PLAUR CARD8-AS1 ENSG00000252139 PSD GPD1L PKP4 UBE2E1 ENSG00000272205 SGTA PINX1 ZNF286A NEUID CR1 PRR11 INPP5J BAHD1 MHENCR SCRT1 CDK20 PLEKHG3 SAMD4A ENSG00000249051
GBA1LP TRIR ROBO3 DCXR-DT SORBS3 SNHG32 EDIL3 ENSG00000256077 CEP57L1 AC008897.3 PEX39 AC012485.1 RANBP6 HERC4 ASAH1 ACTN4 NUB1 ZFP2 RNF166 AC087752.3 ENSG00000259826 KMT2C ZNF713 CCNT2 SDF2
HNRNPH1 TRIM2 MGP ATP6V1G2-DDX39B CD81-AS1 MAPKAPK5-AS1 NARF-AS2 NFKB1 NEAT1 MPDU1 ENSG00000280302 OST4 GLRX HEBP2 UBE2L3 ZNF850 SPAST SMPD2 TLX1NB ENSG00000223635 ENSG00000260282 BMS1P4 NRSN2 CALCR SIRT2
RAG1 LOC115308161 H3C10 CHAF1B RC3H1-DT LIX1L INTS11 ING4 ABHD15 DNAJC27-AS1 FRMD6 RUSF1-DT GTPBP4 CRABP2 TSLIG3B ZNF670 ENSG00000262772 RDH11 DOCK7 KANK1-AS1 RPS6KB2 ENSG00000280311 GMDS PTPN23-DT SIRAL1
CCDC170 LENG8-AS1 CDH3 INTS7 DHX58 LAS1L ABLIM1 IGF2R CCNB3 CCND3 TBKBP1 EFCAB7 SPTLC3 TJP3 SLC39A6 LBX1-AS1 IL20RA KLHDC3 CPSF7 SMNDC1 PMM1 PRC1 RFWD3 EMD AC243829.5
HEATR3 ACKR2 ZFAND2A-DT TAF9B THAP10 HLCS NFS1 KLF4 PDGFRL ZNF250 HMGB3 CCDC112 TBC1D31 ENSG00000262587 IRAK3 AL161640.1 GPR157 HSPH1 STRN4 ENSG00000231547 PLEKHM1P1 EEIG1 RNU1-5P ENTREP2 ENSG00000230658
SH3BP5 MRPL32 SV2A PAICS KRTAP16-1 TESK2 SWI5 EEF1A1P23 ENSG00000224616 GIRGL ENSG00000277830 JOSD1 LTN1 RPS10-NUDT3 ENSG00000260352 SNORD59A GATAD2B AL139384.2 PCNT ENSG00000275646 ALOXE3 FAM86DP ENSA CAPRIN2 BICRAL
SEMA3A ACO2 RNU6-563P ARHGEF10 SSC5D GRIN3B ENSG00000241690 NES SLPI BLVRA ENSG00000280186 RIN3 DDAH2 KBTBD8 MCHR1 NAIF1 ENSG00000273259 BRCC3 ORC5 ZNF589 AC004825.2 CDCA7P1 GRIK4 EIF2S1 MARCHF6
UTS2B CHCHD6 HNRNPUL2 PRR36 GFI1 LINC01124 CDK5RAP2 THAP7-AS1 ENSG00000196826 PCGF6 ZNF548 SEPTIN1 AC096637.1 ARHGAP27 GTF2H1 ENSG00000268230 KPNA2 SGK3 ENSG00000227589 AEN PARP6 DUSP5 ENSG00000174403 EFNA4 LCORL
AC055811.3 LTBP4 MIR2113HG STK4-DT ENSG00000278283 HEBP1 LRRC59 ARHGEF17 AP000697.1 SLC35D3 RIBC1 NIPA2 CD58 MEGF9 AC016876.3 HDHD2 CCDC90B TBX6 TRIB3 GJC1 ENSG00000228782 AP2B1 KLHDC9 NAPRT MOXD1
ADPRHL1 ARMC10 ENSG00000273674 JUND ENSG00000236711 SCIN RNF19A ARMCX5 AC005841.1 B3GALT5-AS1 RPL7P18 BEAN1-AS1 ITPR1-DT CHDH RNF4 RNA5SP474 TRAP1 USP40 ENSG00000254692 GALK1 WWC1 KCTD19 ABCD2 USP24 LINC03015
ENSG00000225851 PDE8B LRRC8D COX7A2L AC078909.2 AC002456.1 SH2B3 NUTM1 NFKBIB BEND6 TTC13 BMP6 EFCAB11 RPL36AP11 NFIA TRIM8 NUDT17 NAT1 PTPRO GTPBP8 PLEC SLFN5 GALNS RBBP4 PRICKLE3
AL392086.1 RTKN SKA1 GRB10 AL645608.2 DEDD ZYX EXOC3 SPDL1 SNRNP25 LTA4H CIC CROCCP3 ENSG00000115239 MAIP1 GABARAP POLR2F TOR1AIP1 LINC02026 HELZ FGF14-AS2 IL3RA ENSG00000283495 WDR74 UBQLN1
MBP ATP2A3 UBAP1 ENSG00000225138 ALG6 AP004609.1 MYH10 SLC25A15 BRSK1 UBE2R2 ACSF2 ENSG00000280032 PDLIM5 EPHX2 F2RL1 Z98941.1 HDAC4 KIAA1671 AC005086.2 FBXO8 AL162713.1 ENSG00000169084 POU3F3 NAT14 FBXL4
FOSL2 RNU6-1322P CCDC77 AC134043.2 TSNAXIP1 PCGF3-AS1 ZNRD2 ENSG00000279656 SERTAD3-AS1 AP000892.1 NEXN ENSG00000230866 TARM1 CMC2 PPP5C RHOBTB3 TTYH2 HJV DLST EREG RBM42 ENSG00000250727 SLBP RALGAPA1 ARHGEF11
ZNF852 SIRT7 AL080316.1 GNG7 PGAP4 MPHOSPH8 C9orf85 ARHGEF2-AS2 ATP6V0CP3 RSPO1 METTL4 NUAK1 UNC93B1 DTX3 MRPS25 BCL2A1 HMGA1 AC025277.1 SPC25 VTRNA1-1 ENSG00000247735 ENSG00000258790 SF3B1 EIF2S2 BMS1P4-AGAP5
AL034548.1 PPP1R8 MEFV AL356859.1 ENSG00000259522 AIRIM MOB1A SIPA1L1 PRRC2A ATXN2-AS PURB UBR1 AKR1D1 ZNF596 CECR2 POLDIP2 HSPB6 LCP1 PPP2R1A PTEN HSD17B10 MRPL53 ENSG00000236333 ZNF549 UNC5A
RPL24 SCYL2 LINC01275 MSANTD2-AS1 BCAT1 TPD52L1 ENSG00000283580 CYP2S1 DNAAF6 NUP54 EVI2B AXIN1 TMEM186 YWHAE ASTN2 CDV3 ENSG00000260526 SELENBP1 SRXN1 MCF2L ZFX LOC101929270 ENSG00000242162 SNORA14B ZNF181
VPS16 CDC20B NDRG1 CSK MICAL2 ENSG00000244879 NACA4P SLC22A5 ENSG00000272259 DSTYK S1PR1 ALDH6A1 ATG10 ENSG00000279393 RAPGEF2 HOXC9 TYW3 SAXO4 WDFY1 LASP1 AC134772.1 NDUFA1 CACNB4 DNAJC25-GNG10 COQ9
ENSG00000258957 RHOBTB1 PROM1 MGLL GDF9 SIKE1 ENSG00000261575 TUB MINDY2-DT ENSG00000237138 FOSL1 CAPN13 NDST2 SP100 EPS8L1 ATP2C1 TUFM NDUFV1 FYTTD1 NSMCE1 ENSG00000283151 ZNF850-DT AC020934.2 LINC02218 TSC22D1-AS1
TAPT1 ELP1 AC097358.2 KRABD3 ENSG00000271269 MIA IGLV3-19 H2BC9 ERG28 ENSG00000235151 PM20D2 DPPA4P2 ELN RUMY4 NUP153 FPGT IL18R1 IFITM2 ENSG00000280367 PARD3B AP002770.1 AC103952.1 FOXO3 TGFA PPP1R21
ARRDC1-AS1 PRPSAP2 ENDOG CSMD2-AS1 ZNF582 SCD5 ENSG00000231536 ENSG00000197182 GPHRA RNF139 TMEM272 GIHCG PGRMC1 RRS1-DT LOC101927572 RBM15-AS1 TBC1D17 BCL7C RPL21P43 ENSG00000274922 TMEM109 IPO9-AS1 HMGN3 KCNK13 MIR4505
TSKU-AS1 AC022113.1 KCNQ2 IZUMO4 SCPEP1 BISPR ENSG00000226419 DNAJA3 SHOX2 FOXB1 MTA1-DT FOXK2 DOLK CCDC74B LPCAT4 TVP23C RGS14 ENSG00000227304 ENSG00000248397 S100A2 TAGAP-AS1 RPL13 DLG5 BRWD3 MIR5684
ENSG00000278982 TTC9-DT SMC2 PAF1 XAB2 KIF1A ELF1 ECE1 AL606970.2 KIN ERI1 PHYHIP UBP1 BARHL2 ENSG00000259856 ENSG00000225422 GPR179 STMND1 TTLL13 METTL5 SLFN12 LINC02550 ENSG00000259265 PRMT5-DT NFIA-AS2
RNGTT TMF1 WASF2 C10orf88B AC091493.1 ENSG00000245910 LINC01433 ENSG00000145075 TP53TG5 URM1 LOC102724135 MTERF1 CREBRF ENSG00000257839 AC009053.2 SETMAR C1orf174 CCDC124 AC090844.2 ENSG00000269026 NPM3 PARP14 GNL3 ZNF667-AS1 ZBTB43
MIR6080 ENSG00000266575 SNRNP200 ASTE1 MTDH FZD5 LINC00324 ACVR2B-AS1 AL008635.1 AC079305.3 MESD SPIN2B MAP6D1 STOX2 FPGS COX18 HMGCS1 ENSG00000276706 RPAP1 UBE2Q2P1 CCDC71 LENG8 MBD4 AC135050.5 BCLAF3
GLUD1P3 SFT2D1 OR5BR1P LINC02166 SNRPA AP3S2 MORC2 LINC02205 UBLCP1 AFG3L1P ATP5PF TAGLN3 ZNF554 YY1AP1 MEIS2 CLN8-AS1 PLEKHH1 SLC16A12 PPM1K-DT AC239868.3 FSTL4 LINC00327 MRPS24 MPP2 AC009126.1
ARHGAP22 MASTL IQCH ENSG00000259285 HNRNPUL1 DENND3 PON2 RTEL1 PCM1 FAM133B
